response to cAMP
Gallus gallus, Gene Ontology annotations

Any process that results in a change in state or activity of a cell or an organism (in terms of movement, secretion, enzyme production, gene expression, etc.) as a result of a cAMP (cyclic AMP, adenosine 3',5'-cyclophosphate) stimulus.

Identifier: GO:0051591
Synonyms: response to 3',5' cAMP; response to 3',5'-cAMP; response to adenosine 3',5'-cyclophosphate; response to cyclic AMP
Parent terms: is a response to purine-containing compound; is a response to organophosphorus; is a response to oxygen-containing compound
Child terms with annotated genes: cellular response to cAMP (23)
Aspect: biological process
Evidence codes: IDA direct assay; IEA electronic annotation; IEP expression pattern

Genes annotated directly (3):
- PCK1 (phosphoenolpyruvate carboxykinase 1): involved in, IDA PMID:2110163; IDA PMID:2918403; IEA
- PCK2 (phosphoenolpyruvate carboxykinase 2, mitochondrial): involved in, IDA PMID:2110163; IEA
- DGKQ (diacylglycerol kinase theta): involved in, IEA

Shown not to apply (1):
- PCK1 : involved in, IEP PMID:8399801

Further genes annotated to more specific terms (23):
- AANAT (aralkylamine N-acetyltransferase)
- AHR1A (aryl hydrocarbon receptor 1 alpha)
- AKAP6 (A-kinase anchoring protein 6)
- AKAP9 (A-kinase anchoring protein 9)
- AQP1 (aquaporin 1)
- AQP8 (aquaporin 8)
- CFTR (cystic fibrosis transmembrane conductance regulator)
- CRHBP (corticotropin releasing hormone binding protein)
- DMTN (dematin actin binding protein)
- HCN1 (hyperpolarization activated cyclic nucleotide gated potassium channel 1)
- HCN2 (hyperpolarization activated cyclic nucleotide gated potassium and sodium channel 2)
- HCN4 (hyperpolarization activated cyclic nucleotide gated potassium channel 4)
- IGFBP5 (insulin like growth factor binding protein 5)
- INPP5K (inositol polyphosphate-5-phosphatase K)
- ITPR2 (inositol 1,4,5-trisphosphate receptor type 2)
- KCNE1 (potassium voltage-gated channel subfamily E regulatory subunit 1)
- KCNQ1 (potassium voltage-gated channel subfamily Q member 1)
- RAP1B (RAP1B, member of RAS oncogene family)
- RAPGEF2 (Rap guanine nucleotide exchange factor 2)
- RAPGEF3 (Rap guanine nucleotide exchange factor 3)
- SLC26A3 (solute carrier family 26 member 3)
- SLC5A5 (solute carrier family 5 member 5)
- WT1 (Wilms tumor 1)
